Organism: Homo sapiens
Source: ChEA3 tissue library, cervix
Content: genes co-expressed with the factor in samples of this tissue

Co-expressed genes (300):
CACNA1C, ST6GALNAC6, ZFTA, TBC1D14, NXF4, PODN, LAMA2, ARHGEF25, SLC1A7, TMEM26, IDS, AC010091.1, PABPC5, APOD, ADCY4, DDIT4L, LDB2, LARP6, CYP2U1, HOXA10, CLEC3B, CHL1, PEG3, SCN3A, SBSN,
CBR3, ZNF423, PGR, CCDC85A, FREM1, RAI2, DPT, MYL9, RP11-248C1.3, INPP5A, MRGPRF, SSPN, IQSEC3, SELENON, ATE1OSP, ACTG2, ADGRL3, PRKG1, RP11-815J4.6, FAM228A, STON1-GTF2A1L, LRRC32, GOLGA8VP, MOCS1, XYLT1,
ABCB4, TRIL, NCK2, RP11-611L7.2, HOXA9, NEFL, KCNJ8, RASGRF2, SYT9, ASXL3, ZFP90, ZNF137P, CPO, CD27, CLVS2, ZNF32, DAAM2, UNC119B, PRICKLE2, GDF7, SPON1, AC027612.6, RP11-903H12.5, LGR5, PTCHD3P1,
CCDC181, PI16, CILP, DES, LMOD1, IGSF22, OVCA2, FAM90A26, THSD7A, ACTA2, ZNF710, GASK1A, AMD1P1, SLC24A3, ZCCHC12, FER1L6, RIMBP2, DIRC3, TNNI3K, SERGEF, RP11-136C24.3, ERICH2, SNRPCP3, HOXA6, RNASE4,
ENPP7P5, OS9, ZCCHC18, OR2C3, ARSL, IGFBP7, IFNWP19, ETNK2, RPL23AP49, SEC16B, GLUD2, ILK, RP11-748H22.1, GOLM2, SEMA5A, C6orf47, HSD3B1, RASA4DP, MTURN, TPBGL, THBS4, TMEM229A, RP11-453E17.3, ERLEC1P1, BTNL10P,
TTC3P1, KCNE2, AF011889.5, FXYD6, SHC3, IRAG1, HOXB4, KRTAP5-11, SMAD1, AC010547.9, NRXN2, BBOF1, WFIKKN2, YTHDF3, NT5C1B, FGF14, KALRN, CACNA1H, EVX1, IQUB, ADAMTS19, HSD3BP5, PGM5, REP15, RP11-89K11.1,
SLIT3, RP11-266K4.1, ENPP7P10, RP11-301M17.1, RP11-632K20.2, AC093724.2, TEX26, RASA4CP, MARCHF8, CLSTN2, DPYS, PINK1, PLP1, PTPRD, PPIEL, RPSAP41, P2RY1, FIGNL2, PLAC9, CA3, RIOX1, HLA-H, ITGA9, RP11-204M4.2, OR10AB1P,
ADH1A, STARD5, AC027682.1, RP13-726E6.2, KCNMA1, IGKV2D-28, TMEM200C, TGFB3, ADGRF5, TRPC5OS, LINC02881, TPTE2P1, RP13-33H18.1, RP6-24A23.6, PCGF3, SMO, UBE2Q2P16, KRT78, PKHD1L1, XXBAC-BPG181B23.6, TMEM132C, KDM8, LINC03124, C3orf80, SMIM10L2B,
GS1-259H13.13, IGKV2-30, TSPEAR, SVIL2P, FAM90A2P, PCBP3, NTF3, TRIM26BP, GPR146, AC213203.1, MFAP3L, OR2A9P, GUCY2C, IGF2, VASH1, ESRRAP2, ALDH3B2, ACSM5, MUC3A, AC018804.6, SFRP4, CDR1, SEMA6A, H3-7, FAM90A1,
MLEC, PGBD4P3, CTNNBIP1, RP11-795F19.5, SMIM10L2A, NOS2, HSD3BP4, RP11-307N16.6, C5orf67, TP53TG3D, ACSM1, ERICH6, ORAI3, BDKRB2, KRTAP5-2, RP3-465N24.5, LAMP5, ZP3RP, RP11-182J1.14, RP11-17M15.2, CD177, ANKFN1, ACSM4, SIGLEC22P, DEFB109D,
RP11-123K3.4, RGS5, CDX1, YPEL3, GPAA1P1, KIZ, TRIOBP, RP11-522B15.6, ALX3, CH17-13I23.3, IGKV1-6, HMGB3P20, RP11-141C7.2, CCL14, ULK4P3, WEE2, AC055876.1, APBA1, TTLL1, GJB4, DSG1, LIAT1, RFLNA, RP11-211N8.3, RP11-262H14.11,
LA16C-60H5.7, IFITM4P, RP11-369J21.13, RP11-96C23.11, TDH, KIF28P, KRT2, HMGN2P15, TMEM191A, FAM86HP, RPTN, OR7E101P, GOLGA8M, RP11-231C14.6, OR2A1, AC144568.4, FAM90A24, AC007875.2, STARD13, RP4-777O23.3, C1QTNF9B, FAM86FP, ADH1C, AP003419.11, LTF

Transcription factor: ZNF275 (zinc finger protein 275)
